microRNA set: NLK
Species: Homo sapiens
Database: miEAA, NPInter mature

microRNAs (213):
hsa-miR-664a-3p, hsa-miR-106a-3p, hsa-miR-579-3p, hsa-miR-4297, hsa-miR-1323, hsa-miR-4276, hsa-miR-141-3p, hsa-miR-296-3p, hsa-miR-573, hsa-miR-514a-3p, hsa-miR-199a-3p, hsa-miR-647, hsa-miR-944, hsa-miR-181c-3p, hsa-miR-33b-3p, hsa-miR-140-3p, hsa-miR-512-3p, hsa-miR-143-3p, hsa-miR-181a-3p, hsa-miR-103a-2-5p, hsa-miR-323a-3p, hsa-miR-3127-5p, hsa-miR-3148, hsa-miR-3074-3p, hsa-miR-569,
hsa-miR-548d-3p, hsa-miR-302d-3p, hsa-miR-559, hsa-miR-23a-3p, hsa-miR-532-3p, hsa-miR-21-3p, hsa-miR-487b-3p, hsa-miR-1244, hsa-miR-125b-2-3p, hsa-miR-2115-3p, hsa-miR-494-3p, hsa-miR-770-5p, hsa-miR-186-3p, hsa-miR-548h-5p, hsa-miR-655-3p, hsa-miR-501-3p, hsa-miR-548f-3p, hsa-miR-323b-3p, hsa-miR-628-3p, hsa-miR-489-3p, hsa-miR-616-3p, hsa-miR-555, hsa-miR-217-5p, hsa-miR-29b-2-5p, hsa-miR-548w,
hsa-miR-126-3p, hsa-miR-3137, hsa-miR-221-3p, hsa-miR-3142, hsa-miR-1297, hsa-miR-513a-3p, hsa-miR-548e-3p, hsa-miR-29a-3p, hsa-miR-135b-5p, hsa-miR-25-3p, hsa-miR-562, hsa-miR-142-3p, hsa-miR-4282, hsa-miR-3187-3p, hsa-miR-376a-3p, hsa-miR-767-3p, hsa-miR-205-3p, hsa-miR-1197, hsa-miR-1322, hsa-miR-548n, hsa-miR-376b-3p, hsa-miR-26b-3p, hsa-miR-545-3p, hsa-miR-198, hsa-miR-548p,
hsa-miR-92a-1-5p, hsa-miR-32-3p, hsa-miR-525-3p, hsa-miR-570-3p, hsa-miR-346, hsa-miR-605-5p, hsa-miR-3064-3p, hsa-miR-656-3p, hsa-miR-1825, hsa-miR-588, hsa-miR-138-1-3p, hsa-miR-3161, hsa-miR-4255, hsa-miR-576-3p, hsa-miR-135b-3p, hsa-miR-101-3p, hsa-miR-4275, hsa-miR-889-3p, hsa-miR-33a-3p, hsa-miR-421, hsa-miR-520d-3p, hsa-miR-454-3p, hsa-miR-557, hsa-miR-1249-3p, hsa-miR-487a-3p,
hsa-miR-1306-3p, hsa-miR-300, hsa-miR-4272, hsa-miR-600, hsa-miR-548x-3p, hsa-miR-617, hsa-miR-195-3p, hsa-miR-377-3p, hsa-miR-432-3p, hsa-miR-410-3p, hsa-miR-3133, hsa-miR-3130-3p, hsa-miR-4262, hsa-miR-135a-5p, hsa-miR-593-3p, hsa-miR-548a-5p, hsa-miR-27b-3p, hsa-miR-29c-3p, hsa-miR-373-3p, hsa-miR-181b-5p, hsa-miR-3134, hsa-miR-363-3p, hsa-miR-409-3p, hsa-miR-2114-3p, hsa-miR-138-2-3p,
hsa-miR-644a, hsa-miR-548j-5p, hsa-miR-302b-3p, hsa-miR-202-3p, hsa-miR-367-3p, hsa-miR-2053, hsa-miR-548l, hsa-miR-130b-3p, hsa-miR-325, hsa-miR-200a-3p, hsa-miR-144-3p, hsa-miR-20a-3p, hsa-miR-455-3p, hsa-miR-433-3p, hsa-miR-7-2-3p, hsa-miR-4307, hsa-miR-6088, hsa-miR-139-3p, hsa-miR-4311, hsa-miR-298, hsa-miR-520f-3p, hsa-miR-365a-3p, hsa-miR-485-3p, hsa-miR-633, hsa-miR-493-3p,
hsa-miR-26a-2-3p, hsa-miR-181d-5p, hsa-miR-154-3p, hsa-miR-146a-3p, hsa-miR-3163, hsa-miR-92b-3p, hsa-miR-369-3p, hsa-miR-2116-3p, hsa-miR-608, hsa-miR-582-3p, hsa-miR-524-3p, hsa-miR-4770, hsa-miR-1262, hsa-miR-507, hsa-miR-1193, hsa-miR-499a-3p, hsa-miR-548a-3p, hsa-miR-15a-3p, hsa-miR-3180-3p, hsa-miR-3120-3p, hsa-miR-541-3p, hsa-miR-548k, hsa-miR-510-5p, hsa-miR-876-3p, hsa-miR-190b-5p,
hsa-miR-2113, hsa-miR-24-2-5p, hsa-miR-16-2-3p, hsa-miR-548s, hsa-miR-646, hsa-miR-508-3p, hsa-miR-654-3p, hsa-miR-98-5p, hsa-miR-590-3p, hsa-miR-548c-3p, hsa-miR-380-3p, hsa-miR-3129-5p, hsa-miR-502-3p, hsa-miR-190a-5p, hsa-miR-146b-3p, hsa-miR-548t-5p, hsa-miR-199b-3p, hsa-miR-548b-3p, hsa-miR-7-1-3p, hsa-miR-500a-3p, hsa-miR-185-3p, hsa-miR-550a-5p, hsa-miR-129-2-3p, hsa-miR-9-3p, hsa-miR-27a-3p,
hsa-miR-222-3p, hsa-miR-766-3p, hsa-miR-511-5p, hsa-miR-381-3p, hsa-miR-548o-3p, hsa-miR-514b-3p, hsa-miR-124-3p, hsa-miR-630, hsa-miR-665, hsa-miR-520a-3p, hsa-miR-548i, hsa-miR-495-3p, hsa-miR-1183
